Organism: Homo sapiens
Source: Enrichr library DisGeNET
Set type: genes associated with a disease
Resource: https://www.disgenet.org

Genes (9):
- CDC45 (cell division cycle 45)
- CDC6 (cell division cycle 6)
- CDT1 (chromatin licensing and DNA replication factor 1)
- GMNN (geminin DNA replication inhibitor)
- ORC1 (origin recognition complex subunit 1)
- ORC4 (origin recognition complex subunit 4)
- ORC6 (origin recognition complex subunit 6)
- TCTN3 (tectonic family member 3)
- TWIST2 (twist family bHLH transcription factor 2)

Gene set: Abnormal shape/structure of ear
